Factor: STAT1 (signal transducer and activator of transcription 1) (part 6 of 9)
Species: Homo sapiens
Database: GTRD 20.06
Method: at least one ChIP-seq meta-cluster of the factor in the promoter, -1000 to +100 bp from the transcription start site

Bound genes, continued:
TET1, LOC100419641, MIR33B, KLC1, ENSG00000249514, CHD9, ENSG00000220240, MED4, STAU2-AS1, MMACHC, HES5, RBMX2, LOH12CR2, OR1N2, CHEK1, CD58, NFYB, LOC124903629, ACOD1, NDUFB6, HSPA1A, TTC7B, ENSG00000226200, AL513314.1, KDF1,
C19orf44, ENSG00000224463, OLAH, ENSG00000145075, AKNA, IL34, MSI2, ENSG00000251548, CXCL13, GNRH2, LNCATV, AC005550.1, SNORD93, TRIM17, ENSG00000257228, PREX2, ENSG00000270890, PLAAT3, ENSG00000176222, ENSG00000244730, LINC02845, PNRC2, IFI27L2, MISP3, AL162253.1,
ENSG00000279422, FCHO1, SMC4, RNA5SP121, AC091979.1, ENSG00000281883, TXNDC9, ENSG00000217178, IFNB1, ARPC4, BANK1, CTSO, ASB8, AC076968.1, COQ4, GABRG1, FUNDC2, KCNJ2, CDK7, ELAVL4, ENSG00000280167, HCK, WT1, RNFT1, COLEC10,
HNRNPUL2, SEC23IP, TRAM1, KCNIP3, FAR2-AS1, FOCAD-AS1, RNU6-374P, REV3L, TUBG2, ZCWPW1, FASTKD1, ZNF691-DT, FAM149B1, AC124067.1, PUS1, ZNF702P, AC020900.1, ENSG00000256725, AL450344.3, SEMA4B, BRD9P1, AC021739.2, TCF21, SNORD8, CHCHD4P5,
CTTN, RIN1, LMO4, ACSM1, GOSR2, NEK5, ENSG00000237074, SMARCE1, AC116456.1, MIR654, RNU6-1205P, RTBDN-AS1, GOLT1A, WDR18, BTBD8, ENSG00000259066, GLOD4, NARF-AS2, KCTD21-AS1, TOR1AIP2, ZNF813, PNLDC1, ENSG00000256077, DNMT3A, SERPINE1,
UQCC4, FAM114A2, FAM78A, PPP1R12A, RPS6KC1, MT-TL1, LINC00479, FGF1, AC092653.1, ENSG00000230091, EIF4E3, RFT1, ENSG00000260685, ENSG00000246095, TPGS1, ENSG00000216519, TOMM20P2, EFNA4-EFNA3, STARD9, LOC100507250, AC009902.3, RAB30, ENSG00000232480, RN7SL149P, RNA5SP535,
ANKRD28, ENSG00000248235, TSPAN9, ENSG00000258082, LINC01686, SEC61B, BFSP1, ENSG00000281613, ENSG00000226912, MBD4, FUCA1, KDELR2, IL21R, SLC12A4, SLF1, LINC00229, ANTXR2, ENSG00000245552, INMT, AC104472.1, ENSG00000249960, MFF, CTNNA1, ENSG00000237879, BMP4,
SLC4A8-AS1, GNAO1, SNTB1, WT1-AS, RN7SL823P, EIF4A1P1, SLC44A1, PIR, STARD3, ENSG00000231335, AC107952.2, RSPH1-DT, ATP2C1, TWIST1, MAST2, AC020978.7, ASTN1, ATP2B3, UQCC2, SMAD5, ARG2, AK8, CAPN2, ENSG00000220725, SKAP2,
TAF2, PARP12, RAMP1, ENSG00000275834, SPINT1-AS1, ENSG00000196301, KCNC4-DT, RNU7-113P, BTBD6, LY75, MAK16, STK32C, MAF1, WFDC21P, ZNF232-AS1, ANGPT1, MIPOL1, ENSG00000278888, ENSG00000225885, CYRIB, AFG3L1P, ISG20L2, NHLH2, ENSG00000253072, HECTD1,
HS3ST2, BARD1, RANBP10, RN7SKP40, RNF25, TUBG1, DNAI7, LINC02175, TTC21A, ENSG00000271596, RPL9, COX7A2L, GDF9, AC008897.2, FA2H, SLCO3A1, CTSS, ARHGEF28, PPP1R3E, BAG4, GBP2, TRBV23-1, IL19, RPL7L1P8, SAMD13,
STMP1, LINC01902, LINC01513, POLR2E, MIR3973, ENSG00000270433, AC015912.3, LINC02987, DNAJC10, ENSG00000179038, ENSG00000261774, ITFG1, ENSG00000130703, ANKRD36, MLH1, AL355297.2, ABCB1, ENSG00000275503, RAP1B, CSDE1, BOLA3-DT, TOP1MT, AL031432.3, DLGAP5, OR6X1,
ANKRD10, TP53I13, UFL1, HIP1, ENSG00000259746, DDX21, ASS1P9, ENSG00000231711, CD109, MRPL36, PMPCA, ENSG00000244310, MTND4P1, AAMDC, CRY2, MEAF6, PLAAT1, ENSG00000270506, LOXL2, EIF2B2, TMEM35B, CDKN2B-AS1, AC005703.2, PRDX1, G6PD,
ENSG00000279518, OR11G1P, BCL9, ENTPD4, ENSG00000237174, VARS2, AL121987.1, GPR199P, LINC01409, ITGB8-AS1, ENSG00000235497, LINC01393, ENSG00000225138, DLG4, TMEM132B, CCDC184, ENSG00000196085, FECH, HMGCS1, AFTPH, BCL2L1, TIMCC, ENSG00000273750, ENSG00000259242, HOPX,
BIN2, MTARC2, LTBP3, PPP4C, HCN3, SNORD83A, ATG4B, MIR4255, LRP6, TEN1-CDK3, ENSG00000256379, MT-ATP6, ENSG00000265401, AC093732.2, NDST2, KCNE1, CEP250, RPP14, RNU6-781P, MACROD2-IT1, FDXACB1, RCAN2-DT, NIF3L1, MIR5087, MCTP2,
ENSG00000280420, CCDC125, ENSG00000267395, TRIM39, AC069437.1, RFX8, GPBP1, AC009950.1, TAF13, SGCZ, AC064807.3, AC024579.1, P2RY14, MAFF, APEX1, ZNF773, FER, AC016405.2, ATP6V1G1P2, LRRC34, AL031848.1, DENND10, TMED5, SELENOT, RNA5SP124,
FAM171B, TMEM127, BPNT1, C2orf68, ALG13, ENSG00000233438, AC008750.5, FOS, DNAJC5, POLR2D, MLKL, TAS2R2, IL22RA1, ENSG00000276015, LOC100533643, AC087289.2, ENSG00000258184, PPP2R3C, AL355306.2, ITPR3, PLEKHG2, GNL3, EXOC3, NUP153, USP9X,
AC025048.1, ICMT, PLEKHH2, ROBO2, MIR3185, GPAT4, SEC63, LOC105370047, UBALD1, ENSG00000166272, AC087289.5, C18orf54, SPEG, ENSG00000214106, ENSG00000253271, AC023762.1, CCDC40, RN7SL3, CRACR2B, MTCP1, AP000355.1, DNAAF11, ENSG00000197744, PRIM2, HK3,
LOC124904975, AC018926.2, LINC02104, EIF4EBP1, MIR6864, PDE11A, MIR548AL, LINC01235, LDHA, TSC2, POU2F3-AS1, LOC124900321, SEPTIN2, MIR191, PTPN7, TOP2B, COX8A, AL359693.1, ENSG00000261595, SAMSN1-AS1, LOC124900473, EIF1B, RNY4, SHPK, ENSG00000280367,
THBS4, RPL36, RENBP, THUMPD1, PCGEM1, ZBTB17, NABP2, ENSG00000281008, AC015726.2, LINC02444, LINC-PINT, ZBTB26, RBMS3-AS2, IFIT1, MARCHF6-DT, ENSG00000279476, PNPLA2, MTMR11, PTENP1-AS, MYH9, SLC39A11, SYNCRIP, ENSG00000225969, STAMBP, WSB2,
TYMS, ZNF558, RAB23, ENSG00000220378, PLEKHA6, RPS6KA3, TCAF1, ENSG00000253552, CEP72, SSC5D, ENSG00000267188, AKAP7, RCN3, EEPD1, CDK5RAP3, RETREG2, ZNF235, ENSG00000227803, MIF, LHX3, GPR6, ZNF316, AL627443.1, MIA3, MIR515-1,
MED23, ENSG00000253858, PXYLP1, BARX2, TMTC2, DDHD1, ENSG00000259580, TJP2, ZFP69B, KCNIP2-AS1, ENSG00000226440, NOSIP, ENSG00000242242, ENSG00000228209, ITGA9, NTNG1, INPP5B, AF129075.2, DRC2, PLBD1-AS1, AC114776.1, CDK9, ZSWIM7, QPCTL, NFASC,
ENSG00000214999, LAS1L, TMEM14B-DT, TCP1P2, PICART1, SDF2L1, ARPC5L, KRT10, HNRNPUL1, B4GALNT1, SMIM10L1, IGFN1, LCMT1-AS1, LINC02906, ENSG00000229498, LINC01255, RNU6-643P, NEDD4, RNU6-1086P, TSPEAR, XYLT2, EXO1, AC087752.3, BRINP3-DT, ESS2,
ENSG00000267322, ENSG00000227925, GPATCH2, HPF1, KCNQ1OT1, GNAL, IRF1, MIR3617, RN7SL42P, CGB7, OSGEPL1-AS1, MOGAT3, UBE2B, COTL1, ENSG00000232238, NENFP3, ENSG00000251151, ENSG00000282840, ACTR6, RNU6-563P, RNA5SP258, AL357832.1, ENSG00000258924, ENSG00000259691, ZNF311,
ZNF568, LPIN1, ZNF892, FYB1, TNKS2-DT, GEMIN8, CCN3, COG5, ENSG00000256128, LYN, GCHFR, TLCD1, NCKIPSD, PFKFB4, AP006219.1, LOC101927993, SETD1B, ANKRD50, UBA6, TMEM185B, HIBCH, ENSG00000253111, PIK3C3, CELF3, RN7SL152P,
ITPRIP, MIR6780A, CRCP, ZNF177, OSMR, XRRA1, KIF13B, AL353651.1, LOC100422640, AKR1E2, MCRIP1, ATF4, FAT2, SLC66A1LP, AC016526.4, AL589642.2, EXOSC8P1, TMEM267, TRMT112, MITD1, AC109462.1, YEATS2, ENSG00000279883, AL353708.1, ZNF674-AS1,
HTRA4, HGF, ENSG00000272752, ZSWIM5, MTND5P27, AC106874.1, RN7SL444P, MIEF2, TRMU, PIP5K1C, ENSG00000232835, DNAAF4-CCPG1, PRICKLE1, FANK1-AS1, LRRC3, AC093249.2, LRRC17, SEMA4F, PIP4K2B, AKAP11, RTN4IP1, LINC02487, PEDS1, USP5, AC100778.3,
AC245884.8, MYG1, ENSG00000275419, ENSG00000233928, TRAPPC14, AC002470.1, POLR3B, AL606468.1, CD247, FRAT2, ENSG00000232791, ZNF460-AS1, ENSG00000257767, NRIP1, TLL1, REEP1, LURAP1L, ENSG00000255921, USP21, SNORA13, PIDD1, NMBR, CSGALNACT1-AS1, SNORD63B, COPE,
PRSS48, TRPM4, ENSG00000231840, NANOS1, ENSG00000214900, RPL5P17, DNAJB4, MT-TY, ACSS2, LHX6, ENSG00000255136, AC120498.9, AC025178.1, DRC9, FAM24B, ZNF501, FGF12, ENSG00000227994, TNFSF13B, RORA-AS1, ZNF382, ANXA2R, ZNF397, KEAP1, ABHD8,
ZNF543, ARPC1B, ENSG00000233975, KLF2-DT, ENSG00000255254, PYCARD, ENSG00000271616, AL357315.1, ENSG00000216663, LINC01104, AC118658.1, AC034238.2, ACTN3, SLC10A7, MINAR1, PHF13, NOA1, SOWAHC, LYPD1, ASH1L, ZNF345, RNA5SP80, NUDT19, BRD8, ITGA5,
MIR597, TRIP10, BRI3, ARID2, LTBP4, PPTC7, TRIM59-IFT80, MEGF9, CNEP1R1, SEC14L2, RUFY2, L3HYPDH, ENSG00000253549, AC009120.5, ENSG00000258677, TTYH1, LINC01133, SS18, FAIM, DHFR2, C1orf105, ENSG00000277502, DSE, LOC112267969, FBXO31,
WDR19, NDUFS8, ZNF880, IKZF5, IGLL1, MARCHF5, ENSG00000250049, SRRM2-AS1, ATIC, AC127459.1, AC068724.1, ARMC7, LINC01593, CCDC57, ENSG00000213144, STARD5, MIR6819, RPEL1, SPIRE1, UNC13D, RBPMS2, PTPN22, LOC124903523, ANKRD13A, CCDC54,
ENSG00000204055, CPD, ZNF589, AC069213.1, LGALS2, ENSG00000241815, AC022903.1, GRHL2, ENSG00000283411, HNRNPA3P15, DPP3, ENSG00000270781, ENSG00000254554, AC005696.1, PRSS53, SLC16A13, ENSG00000231961, GRAMD1A, ENSG00000261235, AC231533.1, TRBV3-1, ZAN, ENSG00000233460, AC103952.1, NAA20,
SNHG33, FAM111B, PNPT1, MIR451B, DPP7, RNU6-172P, PEX3, ENSG00000238154, AC016746.1, CRIM1-DT, TMEM242, ZSWIM6, LOC101929566, EXOC6B, CNRIP1, UQCRFS1-DT, AL135999.3, BICDL1, BAZ2B-AS1, RNU6-442P, AL121928.1, CNOT7, AL122008.1, AC022098.2, RNU5A-8P,
ENSG00000223799, MBTD1, ENSG00000253379, ENSG00000233980, NRBP2, ENSG00000255513, ENSG00000124224, GRASLND, ZNF468, AC106871.1, ESPL1, RPH3AL, ELAPOR2, RNVU1-28, LMCD1, ENSG00000234678, UPF3B, ENSG00000275038, MED30, AC093424.1, AC026401.1, ENSG00000227573, TIMM13, SLC38A10, LARGE1,
FBXO16, SCO1, LOC124901619, NMNAT3, HEXB, ENSG00000243345, LOC105370103, SNORD12B, ASCL2, OTUD7B, ENSG00000215237, RPL26L1-AS1, ENSG00000230438, ENSG00000173366, CSE1L, KIAA0319, GAPDHP57, PDAP1, HHATL, WDR26, INTS6L, LIPE, CEP83, ENSG00000237620, CROCC,
ENSG00000272145, ENSG00000141858, LOC124900316, TYMP, SLC27A1, FAM222A, DHRS7, CXCL17, ST18, BOD1L1, USF1, SNORA65, GSK3B-DT, AC078814.1, JTB, ENSG00000277108, CSH2, IQCK, OR13F1, EOLA2, IGF1R, UGDH, XRCC3, AKAP1, TTF1,
ENSG00000278681, AC064874.1, LINC01206, PIK3R4, SRP14, TMEM141, ADAM11, HELLS, AC025754.1, PEDS1-UBE2V1, AL592494.2, ZDHHC24, PPHLN1, PIGV, ABI2, WDR7, BPIFC, VXN, UPK2, SLIT2, GMPR2, FLT3LG, GLIPR1L2, SMPD2, TSTD3P,
NUP155, CALD1, NKX2-4, TRCG1P, BAG1, MAP2, LOC101927822, ENSG00000259843, CD9, C1orf174, AP000892.1, FMO8P, ID2, ENSG00000241990, AC134349.1, AUH, ENSG00000215177, AL121672.1, CSTF1, ZFP36L2, ABLIM1, ADGB, UBE2S, ENSG00000215380, IGFBP2,
LACC1, HTR6, INTS5, TC2N, KCNMA1, TIMP1, OOEP-AS1, HRK, ENSG00000279979, PCK2, AL133551.1, ENSG00000231150, CCDC34, CYMP-AS1, AC017100.1, EPS15L1, ZFAT, ISG15, AC011462.2, MT-ND1, MMADHC, DTNB, TRAV11, S100A2, ENSG00000227910,
ENSG00000266905, GNAQ, PHF14, SPTLC1, SGPP1, ENSG00000221031, ZNF271P, INTU, JAM2, GALNT14, ENSG00000246982, LOC646804, ZNF337-AS1, KCNAB1, LINC02579, ASS1P7, ENSG00000184068, AC007448.3, ENSG00000225365, LOC100130018, ENSG00000106540, ENSG00000271443, ENSG00000223822, H1-3, GNL2P1,
AC005479.2, AC011455.1, AC096745.2, AP003119.3, PVALB, CYGB, GIPC2, SNORA36C, CHD5, PARP11, LBX1-AS1, ENSG00000228398, ENSG00000206828, LSM14B, TNRC18, RN7SL1, SCYL1, THBS3-AS1, ENSG00000261197, ENSG00000264345, UQCRC2, ENSG00000227959, APOL4, CSF3R, SCUBE1-AS1,
ZNF416, CERS6, ENSG00000260093, ENSG00000271335, LAMP1, RAB29, PGAP1, HOOK1, TMEM170B, ZFP57, OPN3, ANKRD31, MIR548AA1, OTULIN, RAB3GAP1, ENSG00000219565, AC008906.2, ENSG00000261226, S100A11, SEPTIN8, ENSG00000230258, LOC127814295, ENSG00000225746, SYNDIG1L, ENSG00000233820,
SSBP3-AS1, PTPRD-AS1, ENSG00000258793, LOC124900399, PRKCZ, ENSG00000225253, CFAP97D1, RTCA, ENSG00000267416, CSAD, BCAM, TRIM60P19, MTERF1, PPARD, SPC24, TNFSF13, VLDLR-AS1, SOCS2, ENSG00000276067, ENSG00000229647, HOXC11, AL450992.1, ARMC6, SEMA6A-AS2, IDS,
MTCO1P11, RHOG, RDM1, GEMIN6, ATP1B3, FCGR2A, EMP3, ENSG00000280422, CPNE8, PTPRN, DNAJC7, THAP5, MPG, NPIPB2, AL663074.1, SLC66A3, CUL7, GDPGP1, ERCC6, DLC1, TTYH3, LOC105374647, SMNDC1, USP27X-DT, NKAPP1,
ENSG00000239293, MICALL2, AC126177.3, SMIM1, KRIT1, RPS25, ENPP2, GPR152, AADAT, RPL7P25, IDH3B, DUS2, AL162426.1, STYK1, RHEB, MFNG, TRBV5-3, ZNF845, ENSG00000223734, CLDN10, AACS, TNFRSF10D, ATP9B, CHRM1-AS1, ATMIN,
METRN, ZNF821, TLCD4, AC006157.1, ABCF3, KLHL2, SNRNP27, RPL34, RPL3L, WDHD1, ENSG00000226641, ENSG00000204584, IL12RB1, C3orf36, ATP5MC1, OVCA2, ZNF649-AS1, KLHL9, LOC124900409, ENSG00000279744, SYK, BX322234.2, AP1M1, FCMR, ENSG00000253364,
NOL7, TAF6L, ENSG00000226074, FAM41C, ENSG00000271680, SLC35B2, NQO1-AS1, ENSG00000261471, DDX27, SUPT5H, AC022509.3, OR9Q1, LEMD2, TNS2-AS1, NEK1, EXOC2, MXI1, ADH5, MCEMP1, PCOLCE, RN7SL442P, LTA4H, MAK, IGF2BP2-AS1, LOC124900270,
DHRS13, HOXA13, SSH1, ENSG00000188002, AC004803.1, CDC5L, AZU1, OASL, TRGV2, PIBF1, OXSM, TTC14-DT, PPDPFL, AC021739.5, DGKQ, ENSG00000255790, ARHGEF17, GATA1, AL591623.1, DHX30, SUCLG2-DT, AC243830.2, ZNF224, SUCLA2-AS1, ENSG00000278886,
SLC47A2, EIF5B, TSPAN32, AC096736.1, MTLN, HMGN2, ENSG00000267634, RNU7-13P, CYBB, AC015813.1, GID8, RNU2-37P, PTPN9, IFIT3, CYBA, COL18A1-AS2, LRATD2, AL022157.1, FAM151B-DT, AP2M1, EVI5L, SLC6A6, RNA5SP117, AC009163.7, LINC01431,
GCAT, LINC01273, ATXN2-AS, ENSG00000213297, C3AR1, KRT16, OLR1, C2, AUP1, MCM9, LOC105372061, AC010205.1, COMTD1, PENK, RPL26P25, ENSG00000255933, FAM53B, RCOR2, LOC613206, SMIM13, BEND6, DIS3L-AS1, SCG5, VHRT, HERC4,
PTPDC1, MRPL17, RAD51C, CCZ1P1, MLF2, AJ003147.1, SPSB4, AC068418.1, LOC105373496, ENSG00000260274, ANXA5, WDR45, AL162595.2, ACACA, ENSG00000213558, ABHD12, LINC00933, ENSG00000276150, CXXC4, ENSG00000233447, TMEM14C, LINC00609, RPL19, GNAS, ENSG00000248503,
LINC01806, MIR548F3, ENSG00000253869, DPCD, RAVER2, ADPRM, DGCR2, RPL15, HAVCR2, CTNNBL1, HLA-H, NT5C1A, TXNRD1, AC090506.1, ATG9A, CCL2, ENSG00000232089, AFAP1L1, COA6-AS1, PTPN23-DT, OR7E14P, VTRNA1-1, AL353614.1, CD83, TMEM160,
ENSG00000265735, LINC01435, ATP1B1, ABCB7, IGFBP7, TMSB4XP4, CENPBD1P, MTAP, JUP, KCNN2, LINC02980, MZF1, ENSG00000248105, IRX6, RHOBTB2-AS1, U8, AOX2P, KATNAL2, RANBP2, MMP8, CFAP70, ELMOD3, AL604028.1, ENSG00000233509, MS4A4E,
SAYSD1, HSPE1-MOB4, FAH, MARVELD1, LOC102723670, P3H3, AC008686.1, RTN4RL2, RNU6-197P, OR4C4P, NHLRC2, NRTN, TANGO6, LOC105370969, AKT2, NSMF, ARHGEF10, C1QTNF7, RNU6-34P, PYCR1, DRAM2, FOXN3-AS1, ENSG00000257830, RN7SL525P, MTFP1,
RAB3GAP2, ENSG00000276528, YAE1, LRRCC1, SIX1, FUT8, RPL7AP47, TFAP2C, HGD, TGIF2, SYNPR, ZNF236-DT, RNU6-784P, ENSG00000237227, RAB2B, FMO9P, TNFSF18, STOM, CAND1, TNRC6C, FBXO3, ADAM19-AS1, GOLIM4, AC005540.1, WTIP,
LINC03017, ENSG00000233410, MIR4475, ARL5B, YWHAG, ENSG00000259257, LINC01506, ENSG00000280304, MRPL13, ADI1P3, LINC01012, AL445218.1, SAP130, ABCA2, SNORD15A, CCT4, ZNF496, ENSG00000230212, ENSG00000250816, LAMB1, TECRP2, SCMH1-DT, ENSG00000258648, RAPGEF2, SLC6A15,
GTF2E2, MIR17HG, TAC3, ENSG00000225521, OR5A1, TAB1, ANKRD2, MROH6, COPG1, TRAF3IP2-AS1, STMN2, PTRHD1, ZNF701, SNRPN, MIR3154, STAC3, TMPRSS9, ANKRD39, AC073283.2, TRIB1, KIT, ZNF101, SFT2D1, ENSG00000268267, ADAT1,
ENSG00000273155, HLA-C, ASB13, PTPRC, TCHP, SMG1, ENSG00000225333, PPP2R3A, FAM131C, IL2RG, EVA1C, CTXN3, MAN2B2, RNF168, PLOD2, GLI1, ARMH4, FCER1A, ENSG00000259832, OR4N1P, OFD1, GSTM4, RASGRF2, ZBTB7A, CSTF3-DT,
ACE2, NR1H2, HUNK, ARL6IP1, FXR1, BTF3L4, CD55, DAGLB, PCDH9-AS2, AC009570.1, SASH3, BAIAP3, ACIN1, ENSG00000230910, ENSG00000250929, MEGF8, QTRT1, LOC124903587, PRRT1, LINC01607, MARS1, NTAQ1, ENSG00000103472, AC078776.1, CPNE3,
API5, EGFR, RTTN, RNF19B, LOC105378044, FAM76A, APH1B, ENSG00000263963, ENSG00000274259, SDAD1, TWNK, MIR4802, AC006159.1, AL161785.3, KCTD14, GRIK2, ENSG00000213228, RPL37P19, MYCBP2-AS2, ATF6, NUP160, IGHV3-11, ENSG00000259059, AP005131.7, HDAC7,
JKAMPP1, MIRLET7A2, HHIP-AS1, ICAM3, ITGA7, ARHGDIG, SMIM9, MIR661, LINC01103, ETFBKMT, CRYBB1, AC084125.1, DCK, RNU5A-7P, ELOVL3, SHB, ENSG00000265313, AL121890.5, SNTG1, AL356309.2, MIR34C, ELN-AS1, COBL, RUMY1, MTCH1,
MSMP, AL392172.1, IFTAP, CYP46A1, RBM33, H2AC12, CTSK, YBEY, CDC40, NYAP1, TMEM259, ZNF680, TTC7A, CHILL1, MIR576, UQCRB-AS1, ENSG00000253893, AC008572.1, ATP5F1E, SFTPD, ENSG00000229259, MTATP6P10, LOC124904756, AC114956.3, STXBP5L,
SMG1P3, MILIP, KYNU, GPN2-AS1, ZNF716, ENSG00000231170, GLP2R, ENSG00000226141, ZNF438, PPP1R3B, VWA8, TRIOBP, PIEZO1P1, AL513285.1, MIR4500HG, FGF14, CAB39L, CYTH2, MRPS2, ENSG00000267764, ENSG00000257718, LINC00970, CCT2, ARL17A, CDK16,
TMEM169, KBTBD2, TMEM52B, PAX6, MOV10L1, AKAP13, H2BC5, EP300-AS1, ENSG00000133961, CMTM5, ENSG00000273184, WDR91, AL360169.1, SEC23A, FRG1-DT, RPL21P102, ENSG00000279283, PIGT, KALRN, TM6SF1, P4HB, HNRNPAB, MCM6, CAPN14, AATF,
ZNF582-DT, PCBP4, AC079414.3, HSBP1L1, MORC2-AS1, AC087672.1, SH3GLB2, RUVBL1-AS1, CD207, TMEM87B, ENSG00000215349, SYCP2L, ENSG00000259246, ENSG00000234699, TMPRSS13, SLC2A12, ABT1, KTI12, DLG2, PEX10, RPL36AP46, PHF20L1, MDH1B, CSTPP1, SLC2A9,
OR9G1, GEMIN7, CHAF1A, TRPM3, ENSG00000253618, GTF2H4, PKD2L2, KDM3A, ENSG00000249423, SPCS3-AS1, TMED10, PLA2G4D, VOPP1, GSTK1, TPRN, CYLD, STARD3NL, AC018442.2, SFMBT1, LINC02985, G2E3, PAN2, SLC1A2-AS2, ENSG00000146147, PTPRK,
AC090286.1, ACTR8, BAG6, ENSG00000214283, PAPOLG, IL6R-AS1, TOR1A, AL121612.1, ENSG00000281267, MR1, IL1RN, AL450468.2, ZNF697, PIPOX, TSLIG3B, ENSG00000279324, LOC101927495, CCNO-DT, ADRM1, AL162412.1, UBE2CP2, ENSG00000268266, HGH1, ENSG00000226767, TFIP11-DT,
GATA2, ENSG00000231069, TELO2, CREG1, NF2, PECAM1, DSEL, ENSG00000270982, TMPO, DCTPP1, PALS2, ARHGEF19-AS1, PKIA, ENSG00000226386, GAPDHP22, LOC107984851, CEP162, DDX25, AKR1B10P2, DBNL, CPEB2, SNHG7, ENSG00000223509, TIGD3, KIAA1614,
ENSG00000279827, CCNH, AL356414.1, FNDC3B, LSM5, NAALADL1, SNORD115-37, HNRNPH2, AC007029.1, TGFBRAP1, AC016586.1, MFHAS1, ESRP2, AC011731.1, ENSG00000258826, NXNL1, MCF2L, HMGB3P22, ENSG00000276206, DNAJC6, THSD4, BBIP1, AL391095.1, ENSG00000259687, AC108142.1,
STAP1, PRKAR1A, ORMDL1, FLJ13224, SLC2A13, CDK17, OPLAH, CMC2, FAM161B, HMCN2, UVRAG, AC013403.2, AC254629.1, MRPS25, MFSD2B, PPP1R12A-AS1, ENSG00000231160, HPDL, ZFAND2B, GAD1, AP003774.1, ENSG00000213160, RTN2, AC034229.4, ENSG00000279164,
COLCA1, HDAC4, HTR7, ENSG00000218313, MAP3K12, AC092139.1, ZNF208, THAP4, UTP18, ALOX12B, ENSG00000275693, ACTB, LINC01210, KIR3DX1, AL513323.1, EIF4A1, CD163L1, CA12, KLK2, CXorf65, ENSG00000232298, ENSG00000229291, GFRA2, ENSG00000279428, MORF4L2,
DCAF12, CNTN2, LEPROTL1, ZCCHC9, LINC02193, ZMYND10, SLC27A5, PIGL, ACE, ELF2, CHD1L, HABP2, SNPH, LCOR, TUBB2B, PIK3CD-AS1, RN7SKP11, AC013652.2, ENSG00000219273, IST1, AC095057.3, ENSG00000229399, ENSG00000203362, SHARPIN, ZNF665,
ENSG00000216621, MIR1299, CENPE, AC100807.2, NFIC, ZNF236, SIDT2, H3P3, SNX30-DT, DMWD, ENSG00000226211, HTR4, LMNB1, MTX2, GRIK1-AS3, FIGNL2-DT, RPS10-NUDT3, AL353771.1, AL135905.1, AC046143.2, GPX7, AL683887.1, MIR638, COL22A1, DYNC1LI2-DT,
VIRMA, LOC100533634, ASS1P11, AC005632.3, DDX5, ENSG00000271741, ENSG00000279378, LPL, SMCO4, ENSG00000237453, EIF4A3, TATDN3, PGAP2, DPY19L1, PFAS, RNU6-425P, ENSG00000279836, ENSG00000276784, ENSG00000277981, RPL14, UBASH3A, ARHGAP19, AL049780.2, EEIG2, POU2AF1,
NDUFB3, TTLL1, RIGI, SRP19, ZNF277, SNUPN, AGA, AC024619.1, ENSG00000244265, LOC124900247, WFS1, RNF215, NIPSNAP3A, TXNRD2, ENSG00000259430, GRPEL2, CHKB-DT, ENSG00000259171, ZHX1-C8orf76, MSH3, MYO7A, KATNA1, CALHM4, AC073842.1, ZNF133,
ENSG00000258311, ENSG00000283208, ENSG00000258657, KANK3, ENSG00000256206, TEKT1, MMP3, RNF207, DCAF4L2, MREG, PPP1R36, SETDB1, ACTG1, PDLIM1, AC073333.1, ATP6V0B, ENSG00000259370, NPHP4, Z69720.1, TP53I11, PTPRA, SNORD45A, LLPH-DT, ENSG00000281126, MAPK12,
WDR75, ENSG00000280110, MMP25, CC2D1B, SF3A3, C5AR2, ENSG00000258186, ECT2, LOC124900463, SLC7A7, AC109449.1, MEF2A, SP9, GPRC5A, ENSG00000225347, KCNH2, AC093904.1, FOXA1, HCCAT5, BASP1-AS1, ENSG00000144785, RPS4Y1, TBCEL, ZNF248, SERP1,
PDCD1LG2, ENSG00000229090, ENSG00000282527, AF131215.7, ABCA15P, ERAL1, AC091564.3, ENSG00000251285, LOC124902752, AC009961.1, SYP, ENSG00000187534, ACP7, ENSG00000269038, PGBD4, AF129408.1, IGHD5-12, ATRN, ENSG00000270316, DUSP6, DGKE, ENSG00000272259, BCL2L2, AC008799.2, RNA5SP120,
ENSG00000250256, AC243547.2, FCHSD1, ENSG00000251356, THG1L, ENSG00000234690, RNA5SP392, FBL, SLF2, TGILR, ZNF507, GPC5-AS1, ENSG00000259424, SMIM5, TMC1, RNA5SP382, TFAP2E, ERO1B, AC098934.4, ENSG00000272086, IQCC, CC2D2A, ENSG00000276304, MYO9B, OXR1,
STAR, TP53RK, MIR3143, ENSG00000158747, ZNF826P, MAST4, ENSG00000163156, SRSF5, ESRP1, AC007786.3, FHL1, ENSG00000256982, ENSG00000267147, UCP3, DALRD3, CYCS, LRRC51, RAB5B, ZNF710, MIR641, ENSG00000233170, FOXK2, PPP1R21, ENSG00000233695, NCR3,
C8orf33, KCNJ12, LNCOC1, SP7, PPOX, AFF3, ZNF593, AL031428.1, ZFAND3-DT, LINC02610, GOLPH3, OSGEPL1, ZNF91, HYCC1, SPINK1, ENSG00000250424, IKBKG, SKI, MRPL52, MIR4434, LOC100287792, TJP3, UVSSA, AL121781.1, ENSG00000255369,
DUOXA1, VPS13B-DT, ACP6, RBMXL1, SIPA1L2, GPR132, SLC43A2, MDC1, DBP, PTDSS1, AC117383.1, IMMP2L, RPL28, LINC02882, ENSG00000237121, SNORD58A, H6PD, CUEDC2, KNTC1, LINC01559, SLC20A1, RN7SL834P, SOCS3, RNU6-92P, AC106037.2,
LOC100130357, NAPSA, RPS6P17, ESCO2, ABCB10, HNF4A, MIR3134, HEMK1, ENSG00000275515, UBAP1, CSN1S1, ALG6, ENSG00000255050, LOC105370792, SLC6A1-AS1, TNNI1, TCF25, AL583722.1, MIR759, ENSG00000259132, CYP39A1, ENSG00000277444, PRKD3-DT, ENSG00000267332, C19orf33,
DDX54, REEP5, SUFU, RAMAC, SESN1, ZNF184, STMN1, AL008718.2, AC132216.1, ENSG00000278997, PPM1M, PLD4, CHTOP, AC005381.1, LINC03016, CHTF8, RPS27A, ENSG00000263017, BLZF1, XIAPP3, ENSG00000279106, AC018755.1, EGF, GJD4-AS1, ENSG00000278480,
MMP7, TTLL3, COPB2-DT, ATG12, ANKLE1, JMJD7, ENSG00000249738, RNU7-192P, CRTC3-AS1, NT5C3A, ENSG00000235021, LOC101928053, DHCR7-DT, PSMD14-DT, ENSG00000282836, RAPGEF6, EMC7, CNPPD1, PDZD9, RNA5SP240, MTMR8, CCDC9B, PABIR1, PPP2R1B, ENSG00000283355,
PTGES3L, LINC00506, ANK3, CLEC2D, ENSG00000201581, CCDC66, AC116036.2, PACRGL, RTKN2, LRRC41, DNAJA3, FBXO39, IGF2BP1, OLFM1, PLEKHA8P1, ENSG00000262583, ZBTB35, AL118558.3, MIR4537, TRAJ27, KIF1A, AC008808.2, ENSG00000225398, SEC31B, POMGNT2,
RPAP1, MAEL, RBM18, RPS15AP24, NANS, GGA1, CCDC25, MRPL21, ZNF763, USP34-DT, ENSG00000152926, LINC00641, CHEK2, CACNA2D1, SNORD24, PDLIM7, MIR4466, ENSG00000279505, CT83, C8orf44, VWA7, IFIT5, SWSAP1, GPHN, GFPT2,
ACOX3, ENSG00000258017, GRK4, ENSG00000279719, SLC6A12, ERBB4, ENSG00000225400, ASIC2, AC022367.1, SRSF2P1, CPLANE1, AL021878.2, NPM1, CA4, KAZALD1, AL357078.1, LOC105377329, PCBD2, AC087190.2, PSMB1, URB2, HOXA6, ZNF513, ENSG00000267658, HDAC8,
ENSG00000254275, ENSG00000231547, FAXDC2, CRELD1, RAB7A, ENSG00000266312, ENSG00000267640, OR4E1, AL035427.1, CCDC88C, ENSG00000274317, ZNRD2, MORN1, CYP4F32P, CPT1C, HHAT, LINC01126, RNU6-1209P, CSNK1G2, TERF2, FNDC11, FANCL, IPCEF1, SPIN1, SACK1D,
SELPLG, ENSG00000175779, EXOC1, NUDT7, HHEX, MIR1289-1, GDF15, WAPL-DT, ENSG00000225797, LOC100289230, LINC02731, FXYD6, ENSG00000251345, CCHCR1, THAP6, SLC19A1, MTND1P8, SMG6, CHRM3, CDC42EP1, AC244517.12, CETN2, ENSG00000256448, ENSG00000232503, STK4,
STK11, TFEB, COQ10B, ADORA2A, ARRB2, FLJ20712, LOC100419761, LSP1P4, VTRNA1-3, PCSK7, PAPOLB, UBTF, SMIM14-DT, LOC124900242, UCK2, RPS6KB1, ATAD5, RPLP1, ENSG00000234784, AL133240.1, NDUFAF4, GPANK1, PKD1P2, PCED1B-AS1, RNU2-66P,
AC020656.2, ETNK1-DT, LOC100129923, TBC1D22A, CSGALNACT2-DT, ENSG00000270798, GOLGA5, SMG1P1, AKTIP, EGFR-AS1, ENSG00000279229, ENSG00000221562, NCOA1, AC084018.2, ZBTB14, H3C9P, ANGPTL7, LOC124902081, NIPBL, PARN, TRMT10A, ENAH, PPIAP28, SLC7A1, PARM1-AS1,
DCAF5, PLEKHN1, ENSG00000253563, CLDN23, MS4A4A, MIR155HG, ENSG00000270846, PPFIA3, ALG12, ZNF347, AK3P3, DEFB125, ENSG00000280046, COLEC11, LINC01526, MIPEPP3, PICALM, LINC02670, MIR6813, NEK2-DT, C14orf132, ATP6V1E1, CBLN3, ENSG00000264860, ENSG00000276570,
ENSG00000279840, SMIM24, TMSB15B, AC006111.3, AL133467.4, MTCO3P4, RPS5P5, KANSL2, DUS4L, OARD1, SLC25A28, TMBIM6, IKBIP, CACNB3, AC005523.1, TDH-AS1, CDC27, SRRM5, DPH6-DT, MT-TV, SNORD1C, TRPM2, HMGN4, AL138900.2, SKA1,
COMMD4, MAGI3, KRCC1, ENSG00000259265, LILRB4, ING3, HIST2H2AA4, LINC02418, ENSG00000244295, UMAD1, HNRNPA2B1, FBLN5, ENSG00000259838, NFKBIZ, MFSD6, TMCO6, MIR550B1, POGLUT2, LOC105374796, AL583803.1, AP2A1, TRMO, TRBV6-6, UTP3, ENSG00000235237,
SLC26A11, HMGB1P17, ENSG00000255144, APTR, ZC4H2, NKAIN1, ENSG00000253422, RMDN3, OR4A11P, ENSG00000271216, AC092171.4, VTI1B, ENSG00000270236, TLK2, CNGB1, RPL24P4, ALOX5AP, AC007923.4, CASP4, ENSG00000228283, NIPA1, KLRC2, RNVU1-6, ENSG00000261369, ISLR2,
CCND2-AS1, KCND2, ENSG00000265316, AC098828.2, HIF3A, ENSG00000244292, ENSG00000273331, CPZ, PPP1R9B, AL513211.1, TAS1R3, TGFBR3L, ENSG00000279631, FBXO30, GLRX3, UBE4B, MYCL-AS1, ENSG00000258569, ENSG00000217624, PIM3, IFT20, SNORD114-7, OXNAD1, CCL4, TPI1,
CAAP1, TBC1D25, ARPC5, CAV2-DT, EBF1, ZNF628, ENSG00000261574, LRRC42, AC006058.3, AC006213.5, H2BC15, ENSG00000231414, PROX1-AS1, PIK3CD, TMEM269, DLG1, NUP50-DT, SEC24A, SS18L2P2, ENSG00000197912, PTGIR, TMX4, STYX, EPHA6, LOC122455340,
ZNF225-AS1, ENSG00000248538, ANKRD27, ENSG00000257271, FMR1, MIR4754, LINC02165, MYO1B, RBM6, TSACC, TIE1, LINC01844, RPL9P24, ATRNL1, RNA5SP44, GPR55, DOP1A, IL32, HIGD1B, CYSRT1, HLA-DQA1, EBAG9, ENSG00000242244, OR7E105P, LOC124900521,
PBXIP1, ZBTB46, RNU6-16P, LATS2, PCMT1, ENSG00000251438, ENSG00000230067, ENSG00000255286, SAT1-DT, DDX18P3, NCAPG, TSLIG3C, ANKRD33B, OR2I1, GOLGA2P1, PTH2R, TGOLN2, ABCB4, ULBP2, RANGAP1, ENSG00000228201, ENSG00000278144, BHLHE40, RHCG, MT-TE,
RPS21-DT, ARFGEF1-DT, LINC02213, CIPC, AC110285.6, ENSG00000231942, ENSG00000233456, SPRR4, TBL3, GALNT6, GNG11, IGHVII-60-1, MTND5P11, ZNF789, SLC33A2, ENSG00000245768, AL049840.4, SNHG17, TRDMT1, ZNF793, CYTIP, HEXA-AS1, PFDN6, MICA, SPACA5,
PPIL6, ENSG00000258622, MAP1LC3A, AKT1S1, GALNS, TMEM71, CAMSAP2, PRNP, LOC100420466, OR8B8, H3C10, WNT7B, ZSWIM9, ZNF689, ENSG00000224614, SLC15A2, NID2, HDAC5, POMP, LINC02090, PSENEN, ENSG00000271874, SELL, TOMM34, KRT5,
TOMM20, POLE, CTSV, GALNT13, ADCYAP1R1, ENSG00000230866, PRKAR1B-AS1, ENSG00000224093, PPT2, DCDC2, ENSG00000227014, ERRFI1, ENSG00000264289, PSEN2, DYM, SCNN1A, PIP4P1, NEGR1, ZNF414, AL034428.1, PBX1-AS1, UBA2, AC020922.4, RNVU1-21, BLOC1S5,
PANX2, RNU6ATAC32P, CFAP206, AKAP3, ODR4, LINC00861, AC010809.2, HTT-AS, PEX39, TRIM26, BDH2, AC099541.1, AC130343.2, RNU6-533P, ENSG00000157306, AZI2, CDCA4P1, AP000786.1, NPR2, PTDSS2, RNU4-10P, ENSG00000231196, ARHGAP29-AS1, RN7SL715P, AC008742.1,
PEPD, NCBP2, LOC124902828, KIFC1, ENSG00000283440, EIF4EBP2, ODC1, RAD51B, LINC01762, ENSG00000282827, ENSG00000283189, CHRNA7, FXR2, CA8, RPL15P20, FGD5, NR2C1, TLE5, KLK15, ZNF300, CCR4, SYBU, ENSG00000236473, ZRSR2, LY6K,
TPPP2, LRRC58, HPSE, WDR45B, MIR6853, PLCB3, ENSG00000116957, RNU6-112P, SNX11, C2orf69, DONSON, FAR1, MIR3065, TATDN1, DCXR, BMS1, RYR3, ENSG00000272662, BRMS1L, AC040914.1, LOC101928008, ENSG00000255966, CCDC150, SLC7A2-IT1, AC013564.1,
ALG1L2, RPRM, PTPRF, RNU4-46P, ENSG00000228007, SHFL, TIMM17A, ENSG00000170089, REPIN1, FAM174A, LINC01511, GALNT4, AC136618.1, SERTAD2, SCAMP3, AL033528.2, ITIH4, MERTK, DEFB122, UNKL-AS1, LOC105372146, ENSG00000230840, AC074032.1, WLS, OR10W1,
ZNF20, NR2C2AP, UBAC2, PROCR, SLC12A2, ENSG00000268847, THEM4, STK16, MARCHF2, TRAF6, PBX1, ENSG00000283467, ENSG00000184220, LOC101927605, ENSG00000229241, ENSG00000248209, SEPTIN11, NDUFC2, NUDCD1, AANAT, ENSG00000257839, TNNI3, CLEC4E, C6orf136, PEBP1
